microRNA set: NONHSAG017796
Species: Homo sapiens
Database: miEAA, NPInter mature

microRNAs (8):
- hsa-miR-138-2-3p
- hsa-miR-15b-5p
- hsa-miR-16-1-3p
- hsa-miR-195-3p
- hsa-miR-296-3p
- hsa-miR-424-5p
- hsa-miR-497-3p
- hsa-miR-503-3p
